microRNA set: Samd5
Species: Mus musculus
Database: miEAA, miRTarBase mature

microRNAs (1):
- mmu-miR-124-3p
